Organism: Candida albicans SC5314
Source: Gene Ontology annotations
Aspect: biological process
Evidence codes: IBA biological aspect of ancestor; IEA electronic annotation

Genes annotated directly (2):
- CAALFM_C210630WA (uncharacterized protein): acts upstream of or within, IEA
- CAALFM_C504360CA (nucleotidase): involved in, IBA

Further genes annotated to more specific terms (23):
PFK1, TDH3, PGI1, HXK2, GLK1, PGK1, GPM2, CDC19, GLK4, CAALFM_C406230CA, DUT1, PDE1, TPI1, PFK2, CAALFM_C204340CA, GND1, HNT2, ENO1, GPM1, FBA1, HXK1, CAALFM_C502220CA, CAALFM_C602410WA

GO term: nucleotide catabolic process
The chemical reactions and pathways resulting in the breakdown of nucleotides, any nucleoside that is esterified with (ortho)phosphate or an oligophosphate at any hydroxyl group on the glycose moiety; may be mono-, di- or triphosphate; this definition includes cyclic-nucleotides (nucleoside cyclic phosphates).
Identifier: GO:0009166
Synonyms: nucleotide breakdown; nucleotide catabolism; nucleotide degradation
Parent terms: is a nucleotide metabolic process; is a nucleoside phosphate catabolic process
Child terms with annotated genes: purine nucleotide catabolic process (20); pyrimidine nucleotide catabolic process (2); deoxyribonucleoside triphosphate catabolic process (1); cyclic nucleotide catabolic process (1); ribonucleotide catabolic process (20); diadenosine polyphosphate catabolic process (2); pyridine nucleotide catabolic process (18)
